L-methionine salvage cycle
Homo sapiens, Biocyc, Enrichment Map gene sets

Identifier: PWY-7527

Genes (10):
- SRM (spermidine synthase)
- MAT2B (methionine adenosyltransferase 2 non-catalytic beta subunit)
- MAT2A (methionine adenosyltransferase 2A)
- MTAP (methylthioadenosine phosphorylase)
- MRI1 (methylthioribose-1-phosphate isomerase 1)
- APIP (APAF1 interacting protein)
- ADI1 (acireductone dioxygenase 1)
- ENOPH1 (enolase-phosphatase 1)
- MAT1A (methionine adenosyltransferase 1A)
- KYAT1 (kynurenine aminotransferase 1)
